Organism: Rattus norvegicus
Source: Alliance of Genome Resources disease annotations
Evidence codes: IEA electronic annotation

Associated genes (1):
- Ahcy (adenosylhomocysteinase): implicated via orthology, IEA based on AHCY (Hsa)

Disease: hypermethioninemia with deficiency of S-adenosylhomocysteine hydrolase
A hypermethioninemia characterized by autosomal recessive inheritance of psychomotor delay, severe myopathy, hypermethioninaemia and elevated serum creatine kinase levels that has material basis in compound heterozygous mutation in the AHCY gene on chromosome 20q11.
Identifier: DOID:0111039
Synonyms: AHCY-RELATED DISORDER; hypermethioninemia due to S-adenosylhomocysteine hydrolase deficiency; hypermethioninemia with S-adenosylhomocysteine hydrolase deficiency; psychomotor retardation due to S-adenosylhomocysteine hydrolase deficiency
Parent terms: is a hypermethioninemia
